PPP3CC
Homo sapiens, Harmonizome dataset Pathway Commons Protein-Protein Interactions

protein phosphatase 3, catalytic subunit, gamma isozyme. Calcineurin is a calcium-dependent, calmodulin-stimulated protein phosphatase involved in the downstream regulation of dopaminergic signal transduction. Calcineurin is composed of a regulatory subunit and a catalytic subunit. The protein encoded by this gene represents one of the regulatory subunits that has been found for calcineurin. Three transcript variants encoding different isoforms have been found for this gene. [provided by RefSeq, Sep 2011] (NCBI Entrez Gene Database, 5533)

Link: http://www.ncbi.nlm.nih.gov/gene/5533
Set type: interacting protein
Association: protein-protein associations from low-throughput or high-throughput protein-protein interaction data
Measurement: association by data aggregation

Genes (26):
- APP (amyloid beta precursor protein)
- BAD (BCL2 associated agonist of cell death)
- BCL2 (BCL2 apoptosis regulator)
- BMPR1B (bone morphogenetic protein receptor type 1B)
- CABIN1 (calcineurin binding protein 1)
- CALM1 (calmodulin 1)
- CSNK2B (casein kinase 2 beta)
- HAX1 (HCLS1 associated protein X-1)
- ITPKC (inositol-trisphosphate 3-kinase C)
- MLH1 (mutL homolog 1)
- NFATC1 (nuclear factor of activated T cells 1)
- NFATC2 (nuclear factor of activated T cells 2)
- NFATC3 (nuclear factor of activated T cells 3)
- NFATC4 (nuclear factor of activated T cells 4)
- PPP1R1B (protein phosphatase 1 regulatory inhibitor subunit 1B)
- SDC2 (syndecan 2)
- SFN (stratifin)
- TGFBR1 (transforming growth factor beta receptor 1)
- THAP7 (THAP domain containing 7)
- UBC (ubiquitin C)
- YWHAB (tyrosine 3-monooxygenase/tryptophan 5-monooxygenase activation protein beta)
- YWHAE (tyrosine 3-monooxygenase/tryptophan 5-monooxygenase activation protein epsilon)
- YWHAG (tyrosine 3-monooxygenase/tryptophan 5-monooxygenase activation protein gamma)
- YWHAH (tyrosine 3-monooxygenase/tryptophan 5-monooxygenase activation protein eta)
- YWHAQ (tyrosine 3-monooxygenase/tryptophan 5-monooxygenase activation protein theta)
- YWHAZ (tyrosine 3-monooxygenase/tryptophan 5-monooxygenase activation protein zeta)
